TCFL5 (transcription factor like 5)
Homo sapiens, ChEA3, Enrichr query co-occurrence library

Content: the 300 genes that most often appear with the factor in gene lists submitted for enrichment analysis

Co-occurring genes (299):
NCOA3, BHLHE40, EGR1, AURKB, HOOK2, PXDN, DDIT4, LRIG1, CELSR1, FOS, IGFBP3, SGK1, HOOK1, PRNP, MYC, CDKN1A, HSPB1, PLPPR3, CHEK2, PKN1, SOX4, SERPINB8, ID2, FANCA, DUSP4,
CD44, COL9A3, JUN, DDR2, CCND1, DUSP6, IGFBP2, CHD6, POLR1G, PDPK1, MARCKSL1, PTGS2, ATF3, VSIG2, ITM2C, CCN2, PMEPA1, RGS2, DUSP5, POLR1B, TXNIP, IER3, MEST, PHGDH, PRSS23,
GATD3, PCDHB16, MRTFA, CXXC1, COL18A1, GADD45B, HTRA1, ID3, LPAR1, NPPC, SLC7A5, PTP4A3, SERPINE1, CACNA1A, TOP2A, GLRX, CXCL10, ADM, ID1, SOCS2, FADS1, RAB31, RRM2, SERPINE2, BCAT1,
GPNMB, ABCA1, GRB10, MYBL2, COL5A1, CA2, CADPS2, PHLDA1, PLXNA1, TNFRSF21, HHAT, TINAGL1, NETO2, EGR2, STAT1, CHAC1, KLF4, PDGFA, SLC16A3, BASP1, NREP, THBS1, ARID5B, SULF2, DLEC1,
CCNB1, FST, GNAS, UBE2C, MTHFD2, HMOX1, ETS1, ALDOC, VCAN, TPM1, CCNB2, ATP1B1, NPTX2, DNMT3A, JUNB, COL1A1, PMAIP1, CITED2, SOX11, GDF15, ETV5, MYL9, GADD45A, DPYSL2, CRABP2,
HSPA2, AHNAK, INSIG1, GNPDA1, NDRG1, CIRBP, ADA, TRIB3, IRS2, NT5DC2, CTHRC1, NR4A2, TNC, FOSB, B3GNT2, SMIM29, AKAP12, CDK1, BIRC5, CTDSP2, FHL2, ELOVL6, PSRC1, LEF1, MCM3,
TRAF3, TAGLN, DUSP14, VAV3, DDIT4L, DUSP12, LGALSL, IGFBP5, CCL2, MAFF, CCNA2, SYTL2, EFNB2, OSER1, SDC4, CSTB, ENC1, FOSL1, EFNA2, LMO2, PGF, POLR2D, IGFBP4, SGK3, CPNE1,
TIMP2, GPX3, SOAT2, SLCO4A1, CEBPB, CCN1, SMAD3, TIMP1, CSRP2, E2F2, LGALS3BP, RHOBTB3, TGFBI, CYP1B1, CEBPA, ALCAM, NIBAN1, PRKCSH, MYO10, ARL4C, TESC, NUSAP1, SLC2A3, CDKN1C, NFKBIA,
EPRS1, ENPP2, ABCB1, GASK1B, CDC20, AP1S2, CSRP1, SMC4, MELTF, CBR3, ATF5, PITRM1, CLIC4, BID, MLF2, EMP1, BRCA1, PYGL, EGR3, UHRF1, HEY1, LOXL2, FZD9, TSC22D3, DPYSL3,
PBX3, MAFB, PLAGL1, EMB, TIAM1, COL4A1, TUBB3, LOX, COL5A2, GC, SLC27A2, CDC25B, KLF10, LGALS1, BAMBI, FLNB, RAP1GAP, ADGRG1, CADM1, ETV4, CEMIP2, ANXA1, KDM5B, CYBRD1, ZFP36,
KCNK1, SLC1A4, MAP4K4, FN1, STMN1, HECA, AURKA, RBM47, FSCN1, APOE, BNIP3, PDLIM1, PIK3R3, NFE2L3, PCOLCE2, SOX9, LGMN, SATB1, TNFRSF12A, SLC40A1, TRIB1, COLEC11, ASPM, KLF2, UPP1,
P4HA2, KIF20A, ZMYND8, CNTN1, SSBP2, TRIM2, S100A4, MELK, FOSL2, ZFHX3, KLF6, ID4, ALDH1A3, STK39, COCH, ADAMTS1, MSH6, SLC22A5, NOTCH1, REXO2, CCND2, MT2A, SQLE, IGF2BP2
